Organism: Homo sapiens
Source: Enrichr library Rare Diseases AutoRIF ARCHS4 Predictions
Set type: genes associated with a disease
Resource: https://amp.pharm.mssm.edu/geneshot/

Genes (200):
RIN3 MAPKAPK2 GNAI2 STXBP2 DENND1C PTPN6 ANAPC2 ARHGAP45 GRAMD1A HCLS1 SBNO2 ARAP1 MCL1 SH3BP1 ZNF316 ATXN2L SMAP2 TRAF3 TRIM25 ABCC1 EHD1 STAT6 ARHGAP30 PLEKHM2 KMT2B
XPO6 TRAF1 EHBP1L1 PARP10 CMTR1 ZNF710 CARMIL2 RHOG GAK HDAC7 FURIN PLEKHO2 PNPLA6 CORO7 ZMIZ2 TLN1 STAT5B ELF4 ANXA11 LCP1 ARHGAP4 TMEM127 ELL MOGS GMIP
CLCN7 IL10RA CRTC2 KDM6B TNFRSF1B LAPTM5 TEP1 SH3BP5L CSNK1G2 PIK3CD CORO1A NCKAP1L DENND4B ARHGEF1 CSK TCIRG1 HLA-A EFHD2 GNB2 NOP53 IKZF1 SPI1 WAS WDR1 NBEAL2
KLF13 SEPTIN9 ZYX PIK3R5 MYO9B TFE3 TGFB1 TYK2 RASA3 LILRB2 FBRS THEMIS2 PACS1 USF2 RELB UBTF TFEB SNRNP70 UNC93B1 TNFRSF14 LRCH4 CIC CYTH1 ZNF592 NFKB2
ADAR PLCB2 LYN OGFR RASSF5 RAPGEF1 GRK6 AP5B1 EML3 ADGRE5 GATAD2A MEF2D TMC6 MYH9 PPP1R12C RPS6KA1 MAN2B1 HELZ2 RASAL3 CHMP4B MYO1G TNIP1 XAB2 ZNF865 TATDN2
CHPF2 SBF1 KDM5C PHRF1 TRAPPC10 ATXN7L3 CTDSP1 HLA-B SZRD1 RFTN1 TMEM259 CARD11 IL4R LENG8 SRRM2 ARRB2 GPSM3 RAB35 CLASRP NADK ARHGAP27 ISY1-RAB43 UPF1 LGALS9 ABCA7
PTK2B DOCK2 ARHGEF2 HCK MKNK2 KHNYN SF1 VASP ARHGEF18 RARA MGAT1 PPP6R1 STK40 PPP1R18 SUN2 FAM53B SIPA1 RALGDS GRK2 PRKCD PLEKHO1 WDTC1 HLA-E TBC1D2B WDR81
BCL3 DCAF15 REXO1 PPP1R9B MINK1 LRP10 WIPF1 TRAPPC14 MLLT6 RELT NOD2 DNM2 NLRC5 AKNA TAP1 PPM1M ADAM8 ATP2A3 MSN KDM2A ADCY7 UBALD2 FMNL1 PBX2 ABHD17A

Gene list: Progressive transformation of germinal centers
